GO term: positive regulation of cellular extravasation
Species: Bos taurus
Database: Gene Ontology annotations
Description: Any process that activates or increases the frequency, rate, or extent of cellular extravasation.
Identifier: GO:0002693
Synonyms: up regulation of cellular extravasation; up-regulation of cellular extravasation; upregulation of cellular extravasation
Parent terms: is a positive regulation of leukocyte migration; is a regulation of cellular extravasation
Regulates: positively regulates cellular extravasation
Child terms with annotated genes: positive regulation of neutrophil extravasation (2); positive regulation of T cell extravasation (1); positive regulation of monocyte extravasation (1)
Aspect: biological process
Evidence codes: IEA electronic annotation

Genes annotated directly (2):
- THY1 (Thy-1 cell surface antigen): involved in, IEA
- LYVE1 (lymphatic vessel endothelial hyaluronan receptor 1): involved in, IEA

Further genes annotated to more specific terms (4):
AGER CD99 FADD RIPOR2
